GO term: protein localization to endoplasmic reticulum
Species: Gallus gallus
Database: Gene Ontology annotations
Description: A process in which a protein is transported to, or maintained in, a location within the endoplasmic reticulum.
Identifier: GO:0070972
Synonyms: protein localisation in endoplasmic reticulum; protein localization in endoplasmic reticulum; protein localization in ER
Parent terms: is a protein localization to organelle
Child terms with annotated genes: maintenance of protein localization in endoplasmic reticulum (7)
Aspect: biological process
Evidence codes: IEA electronic annotation

Genes annotated directly: involved in, IEA (4):
ANK2 DDRGK1 TMEM173 YWHAE

Further genes annotated to more specific terms (7):
- KDELR3 (KDEL endoplasmic reticulum protein retention receptor 3)
- KDELR2 (KDEL endoplasmic reticulum protein retention receptor 2)
- RER1 (retention in endoplasmic reticulum sorting receptor 1)
- HSPA5 (heat shock 70kDa protein 5 (glucose-regulated protein, 78kDa))
- INSIG1 (insulin induced gene 1)
- INSIG2 (insulin induced gene 2)
- ERLEC1 (endoplasmic reticulum lectin 1)
